Relations of Homo sapiens CRLF3 in curated interaction databases, through Pathway Commons

CRLF3 interacts with APPL2 (IntAct/BioGRID) [PMID 25814554]; ATXN1 (IntAct) [PMID 32814053]; ATXN3 (IntAct) [PMID 32814053]; BAG6 (IntAct) [PMID 32814053]; BCAR1 (BioGRID) [PMID 33001583]; DDIT4L (IntAct/BioGRID) [PMID 32296183]; DDX39A (BioGRID) [PMID 32393512]; DDX55 (BioGRID) [PMID 33961781]; DMWD (IntAct) [PMID 32814053]; DOCK6 (IntAct/BioGRID) [PMID 24255178]; DOCK7 (IntAct/BioGRID) [PMID 24255178]; DOCK8 (IntAct/BioGRID) [PMID 24255178]; ELAVL1 (BioGRID) [PMID 19322201]; ENPP6 (IntAct/BioGRID) [PMID 26186194, 28514442, 33961781]; ERC1 (BioGRID) [PMID 35831314]; ERP44 (BioGRID) [PMID 35831314]; FAM200C (IntAct/BioGRID) [PMID 28514442, 33961781]; FANCI (BioGRID) [PMID 35831314]; FLNA (IntAct) [PMID 32814053]; GFAP (IntAct) [PMID 32814053]; HSPB1 (IntAct) [PMID 32814053]; ICAM5 (IntAct) [PMID 32814053]; JPH3 (IntAct) [PMID 32814053]; JUN (IntAct) [PMID 25609649]; KCTD21 (IntAct/BioGRID) [PMID 32296183].
CRLF3 interacts with KDM1A (IntAct/BioGRID) [PMID 23455924]; KIF1B (IntAct) [PMID 32814053]; KLF11 (IntAct) [PMID 32814053]; L3MBTL3 (IntAct/BioGRID) [PMID 32296183]; LGALS14 (IntAct/BioGRID) [PMID 25416956, 32296183]; LRCH2 (IntAct/BioGRID) [PMID 24255178]; LRCH3 (IntAct/BioGRID) [PMID 24255178]; MAT2A (IntAct) [PMID 32814053]; MOB1A (IntAct/BioGRID) [PMID 24255178]; MOB1B (IntAct/BioGRID) [PMID 24255178]; MYOZ3 (IntAct/BioGRID) [PMID 32296183]; NBEAL2 (IntAct) [PMID 29187380]; NDUFV2 (IntAct) [PMID 32814053]; NEFL (IntAct) [PMID 32814053]; NOS3 (IntAct) [PMID 32814053]; PHYH (IntAct) [PMID 32814053]; PIAS4 (IntAct) [PMID 32814053]; PRKN (BioGRID) [PMID 35256949, 35509820, 35987950]; PRPS1 (IntAct) [PMID 32814053]; PTPN14 (IntAct/BioGRID) [PMID 27880917]; RBM14 (IntAct/BioGRID) [PMID 26871637]; SNCA (IntAct) [PMID 32814053]; SNRPB (IntAct) [PMID 32814053]; SNRPD2 (IntAct/BioGRID) [PMID 24255178]; SPRED1 (IntAct) [PMID 32814053].
CRLF3 interacts with SYCE2 (BioGRID) [PMID 33961781]; TARDBP (IntAct) [PMID 32814053]; TRIM25 (BioGRID) [PMID 29117863]; TRIM67 (BioGRID) [PMID 36215168]; TSC1 (IntAct) [PMID 32814053]; VPS25 (IntAct/BioGRID) [PMID 25416956, 29892012, 32296183]; VPS26A (BioGRID) [PMID 35831314]; VPS35 (BioGRID) [PMID 35831314]; ZC3H8 (BioGRID) [PMID 35831314]; ZFP1 (IntAct/BioGRID) [PMID 32296183].